Organism: Homo sapiens
Source: Comparative Toxicogenomics Database

Marker or mechanism genes (21):
- SCD (stearoyl-CoA desaturase): PMID 21661758
- PRKAA1 (protein kinase AMP-activated catalytic subunit alpha 1): PMID 19934007
- NR5A2 (nuclear receptor subfamily 5 group A member 2): PMID 29515023
- PRKAA2 (protein kinase AMP-activated catalytic subunit alpha 2): PMID 19934007
- MT-ATP6 (mitochondrially encoded ATP synthase 6): PMID 18273840
- NONO (non-POU domain containing octamer binding): PMID 29358041
- RAPGEF3 (Rap guanine nucleotide exchange factor 3): PMID 27381457
- AGTR1 (angiotensin II receptor type 1): PMID 11564974
- SLC12A2 (solute carrier family 12 member 2): PMID 22872759
- A: PMID 25620042
- NEIL1 (nei like DNA glycosylase 1): PMID 21285402
- NR1H4 (nuclear receptor subfamily 1 group H member 4): PMID 37888683
- INS (insulin): PMID 21779873
- MIR34A (microRNA 34a): PMID 23834033
- FRK (fyn related Src family tyrosine kinase): PMID 17179392
- RARRES2 (retinoic acid receptor responder 2): PMID 22355640
- LEPR (leptin receptor): PMID 19452630, 25367288, 28611668, 29988851
- GPX4 (glutathione peroxidase 4): PMID 26042203
- INSR (insulin receptor): PMID 10949030
- LEP (leptin): PMID 21315688, 24150608, 29650965
- CD36 (CD36 molecule (CD36 blood group)): PMID 14640889

Therapeutic target genes (16):
- AGT (angiotensinogen): PMID 26704350
- AHR (aryl hydrocarbon receptor): PMID 31306034
- CNR1 (cannabinoid receptor 1): PMID 26563389
- CYP1B1 (cytochrome P450 family 1 subfamily B member 1): PMID 27036855
- IKBKB (inhibitor of nuclear factor kappa B kinase subunit beta): PMID 31095431
- IL7 (interleukin 7): PMID 20376352
- LAMTOR5 (late endosomal/lysosomal adaptor, MAPK and MTOR activator 5): PMID 29259128
- METRNL (meteorin like, glial cell differentiation regulator): PMID 30213948
- NFE2L2 (NFE2 like bZIP transcription factor 2): PMID 33933676
- NUS1 (NUS1 dehydrodolichyl diphosphate synthase subunit): PMID 33812996
- PIK3R1 (phosphoinositide-3-kinase regulatory subunit 1): PMID 33567340
- PRDX4 (peroxiredoxin 4): PMID 20446767
- SIRT1 (sirtuin 1): PMID 21321189
- SQSTM1 (sequestosome 1): PMID 33933676
- TLR4 (toll like receptor 4): PMID 33254826
- XBP1 (X-box binding protein 1): PMID 27325692

Disease: Glucose Intolerance
Identifier: MESH:D018149
